GO term: lysosome fission
Species: Sus scrofa
Database: Gene Ontology annotations
Description: The process by which lysosomes undergo budding and fission to maintain their steady-state number, shape, size, composition and function, and to accomplish regeneration.
Identifier: GO:0170064
Parent terms: is a organelle fission
Aspect: biological process
Evidence codes: IEA electronic annotation

Genes annotated directly (1):
- MROH1 (maestro heat like repeat family member 1): involved in, IEA
